# haematological

Organism: Homo sapiens
Source: Harmonizome dataset GeneRIF Biological Term Annotations
Set type: biological term
Association: gene-biological term associations from literature-supported statements describing functions of genes
Measurement: association by literature curation

Genes (26):
- ABCB1 (ATP binding cassette subfamily B member 1)
- ACE (angiotensin I converting enzyme)
- ANGPT2 (angiopoietin 2)
- BCR (BCR activator of RhoGEF and GTPase)
- CEBPA (CCAAT enhancer binding protein alpha)
- CST3 (cystatin C)
- CXCL8 (C-X-C motif chemokine ligand 8)
- F10 (coagulation factor X)
- FCN1 (ficolin 1)
- FGB (fibrinogen beta chain)
- FGF2 (fibroblast growth factor 2)
- IL6 (interleukin 6)
- ING1 (inhibitor of growth family member 1)
- IRF4 (interferon regulatory factor 4)
- JAK2 (Janus kinase 2)
- MASP2 (MBL associated serine protease 2)
- MNT (MAX network transcriptional repressor)
- MPL (MPL proto-oncogene, thrombopoietin receptor)
- MXD1 (MAX dimerization protein 1)
- MXI1 (MAX interactor 1, dimerization protein)
- PCM1 (pericentriolar material 1)
- PON1 (paraoxonase 1)
- TEK (TEK receptor tyrosine kinase)
- TET2 (tet methylcytosine dioxygenase 2)
- TFPI (tissue factor pathway inhibitor)
- VEGFA (vascular endothelial growth factor A)
